# delayed rectifier potassium channel activity

Organism: Macaca mulatta
Source: Gene Ontology annotations
Aspect: molecular function
Evidence codes: IBA biological aspect of ancestor; IEA electronic annotation

Enables the transmembrane transfer of a potassium ion by a delayed rectifying voltage-gated channel. A delayed rectifying current-voltage relation is one where channel activation kinetics are time-dependent, and inactivation is slow.

Genes annotated directly (9):
- KCNA1 (potassium voltage-gated channel subfamily A member 1): enables, IBA; IEA
- KCNA6 (potassium voltage-gated channel subfamily A member 6): enables, IBA; IEA
- KCNA5 (potassium voltage-gated channel subfamily A member 5): enables, IBA; IEA
- KCNQ1 (potassium voltage-gated channel subfamily Q member 1): contributes to, IEA
- KCNE4 (potassium voltage-gated channel subfamily E regulatory subunit 4): contributes to, IBA
- KCNE3 (potassium voltage-gated channel subfamily E regulatory subunit 3): contributes to, IBA
- MRPS6 (mitochondrial ribosomal protein S6): contributes to, IBA; IEA
- KCNE5 (potassium voltage-gated channel subfamily E regulatory subunit 5): contributes to, IBA
- KCNH1 (potassium voltage-gated channel subfamily H member 1): enables, IEA; IBA

Genes annotated directly: enables, IEA (4):
KCNB1, KCNH2, KCNH5, KCNH8

Genes annotated directly: enables, IBA (9):
- KCNA10 (potassium voltage-gated channel subfamily A member 10)
- KCNA2 (potassium voltage-gated channel subfamily A member 2)
- KCNA3 (potassium voltage-gated channel subfamily A member 3)
- KCNA4 (potassium voltage-gated channel subfamily A member 4)
- KCNA7 (potassium voltage-gated channel subfamily A member 7)
- KCNC1 (potassium voltage-gated channel subfamily C member 1)
- KCNC2 (potassium voltage-gated channel subfamily C member 2)
- KCNC3 (potassium voltage-gated channel subfamily C member 3)
- KCNC4 (potassium voltage-gated channel subfamily C member 4)

Identifier: GO:0005251
Parent terms: is a voltage-gated potassium channel activity
